Organism: Candida parapsilosis CDC317
Source: Gene Ontology annotations
Aspect: cellular component
Evidence codes: IEA electronic annotation

Genes annotated directly (3):
- PEP1 (type I sorting receptor): located in, IEA
- PEP12 (SNAP receptor): located in, IEA
- TEP1 (putative phosphatidylinositol-3,4,5-trisphosphate 3-phosphatase): located in, IEA

Further genes annotated to more specific terms (3):
CPAR2_212950 APE2 LKH1

GO term: late endosome
A prelysosomal endocytic organelle differentiated from early endosomes by lower lumenal pH and different protein composition. Late endosomes are more spherical than early endosomes and are mostly juxtanuclear, being concentrated near the microtubule organizing center.
Identifier: GO:0005770
Synonyms: prevacuolar compartment
Parent terms: is a endosome
Child terms with annotated genes: multivesicular body (2); late endosome membrane (1)
